Tlx1 (T cell leukemia, homeobox 1)
Mus musculus, ChIP-Atlas target genes

Method: ChIP-seq peaks within 1 kb of the transcription start site, averaged over public experiments; at most 1,000 genes are listed

Genes ranked by mean peak score (181):
Dtx4, Ext2, Ing3, Wdr59, Nnt, Nqo2, Ccar2, Rmdn1, 9530068E07Rik, Esrra, Otx1, Capza2, Zfyve1, Pals1, Elk1, Nfyc, Tle4, Cdsn, Patl1, Son, Gart, Rnf185, Oasl1, Pknox2, H2bc4,
H2ac6, Strn3, H6pd, Mrm1, Rab11b, Bnc2, Tra2a, Poc1a, Fgl2, Nbas, Tcf7l2, Echdc3, Zfp287, Herpud1, Pfas, Gli3, Zfp322a, Crebzf, Smim14, Banp, Nedd8, Gmpr2, Trak2, Zfp963, Ehmt2,
Ankhd1, Dhx35, Tln1, Creb3, Krr1, Fyco1, Arfgap2, Lgmn, Etv1, Gm12258, Tnfrsf19, Rangap1, Parvb, Phf12, Zfp784, Bahcc1, Mmachc, Ccdc163, Coq7, Ifrd2, Mei4, Casq1, Nudt13, Cdca4, Tdrp,
Dido1, Tdg, Slc45a4, Psmc4, Cnot1, Nsd3, Ddx23, Mettl23, Tram1l1, Ppp6c, Mtap, Fbf1, Vbp1, Kcnab1, Cenpu, Cdk11b, Oaf, Ddx24, Serpinb6b, Tlcd2, Kif2c, Six4, Rabac1, Mis18a, Ccn1,
Cactin, Reck, Invs, Erp44, Prcc, Gtf3c6, Unk, Enkd1, 4933405L10Rik, Spry1, Hsph1, Rrm2, Meis2, Prpf4, Cdc26, Sertad2, A630023A22Rik, Tmem115, Bub3, Fastkd1, Ttc14, Cdca8, Airim, Ncln, Bicdl2,
Sspn, Serpinb9g, Asmt, Ap2m1, Timm23, Parg, Nostrin, Hhip, Tsnaxip1, Ranbp10, Heatr5b, Gpatch11, Zfp938, Wbp2, Evi5l, Degs1, Cldn12, Pcm1, Meis1, Lcorl, Gpr149, Calcoco1, Krt80, Tmtc3, Svbp,
Med23, Cep290, 2210016L21Rik, Usp5, Tmem87a, Ganc, Stoml2, Sharpin, Maf1, Htra2, St3gal2, Prorsd1, Ndc1, Hmgn1, Gtpbp1, Bub1b, Kdm8, Eps8, Ctdp1, Pprc1, Timm21, Fbxo15, Tti2, Fam185a, Ccdc146,
Adamtsl4, Dhx33, Ccdc91, Enthd1, Tmcc2, Aldh1a1
